# PROSTATE CANCER (ADVANCED)

Organism: Homo sapiens
Source: Enrichr library GWAS Catalog 2025
Set type: genes mapped to variants associated with a trait
Resource: https://www.ebi.ac.uk/gwas

Genes (12):
ADGRG1, ARHGAP6, BCAS1, BCL2L11, BLTP3A, DENND4B, LARP4B, MAD1L1, POU2F2, PPFIBP2, TCF4, TOR1A
